Factor: Leo1 (Leo1, Paf1/RNA polymerase II complex component)
Species: Mus musculus
Database: ChIP-Atlas target genes
Method: ChIP-seq peaks within 1 kb of the transcription start site, averaged over public experiments; at most 1,000 genes are listed

Genes ranked by mean peak score (1000):
Oasl1, Asmt, Npas4, Rtbdn, Cacng2, Gprin1, Glra1, Xkr7, Celsr3, Vstm2l, H3c6, H3c15, H3c14, H2ac19, H2ac18, Scrt1, H2bc6, H4f16, H4c11, H1f4, H3c7, H1f3, H1f2, H4c3, H2bc12,
H2ac12, H2bc18, H3c2, H2bc9, Klf7, H3c13, H2bc1, H2ac1, H4c1, Pgk1, Cyb5r4, H2bc21, H2ac21, H2ac20, H2bc24, H2bc23, H2ac24, H2ac23, H2bc13, H2ac13, H3c3, H3c8, H2bc4, H2ac6, Snap25,
Polg2, H2ac4, H3c10, H3c1, Iqsec3, H2bc22, H2ac22, H1f5, Nat10, H4c4, H4c17, H4c9, H4c18, H2bc15, H2ac15, H3c11, H4c14, Dapk3, Epn1, H2bc11, H2ac11, Zc3h10, Rpl41, H2ac10, H4c6,
Sumf2, H2bc8, H2ac8, Tmsb10, Rhob, Golga7b, H2ac25, H2ax, Ppp1r10, Crebzf, Npm3, Poldip3, H2bc14, H3c4, Klf2, H4c8, H4c12, Lgals3, Myadm, Mrps18b, Scfd1, Mapk8ip2, Id1, Lmln, Atf4,
Anxa1, Slc3a2, Dars1, Fbxw9, Paip2, S100a10, Gramd2a, Eif4a1, Zbtb37, H2bc7, H2ac7, H2bc3, Kmt2e, Kctd5, Vim, Slc5a5, Znfx1, Eef1a1, Fam177a2, Fam177a, Impdh2, Ccdc110, Zbtb11, Spag9, Zc3h4,
Ppia, Fos, Lbh, H4c2, Nras, Drc8, Snapc5, Ccdc97, Hnrnpf, Dnajb14, Ccn1, Psen1, Vgf, Rpl3, Gpx1, Ndrg1, Txnrd1, Lrif1, Eci1, Slc38a2, Snx14, Jpt2, Scly, Nadk, Jun,
Klf6, Rasl2-9, Polr3e, Hspb1, Kansl2, 1810009A15Rik, Tagln2, Txn1, Nucleolin, Tusc2, Slc6a6, Scrib, Yipf2, Timm29, Psat1, Prdx1, Spata31e2, Ier3, Flot1, Rps3a1, Hax1, Cd44, Traf7, Ccn2, Srsf7,
Acta2, Hnrnpa1, Dlgap3, Cbx5, Pex39, Ftl1, Rbm39, Chgb, Ropn1l, Hspa8, Hipk1, Gprc5a, Rbm22, Fus, Gtf2a2, Prl2c4, Prl2c3, Usp36, BC031181, Egr1, Anxa2, Cox18, Ccdc138, Amn1, Lmna,
Esd, Stag1, Scamp3, Setd5, Mnt, Ldha, Nuak1, Nab2, Coq3, Nucks1, Gadd45g, Tmf1, Matr3, Nr4a2, Mtfr2, Actb, Tlcd2, Nek9, Thoc6, Hcfc1r1, Iqcn, Chmp2a, Taf1d, Asb5, Bkgd,
Sirt7, Rwdd2a, Pgm3, Emp1, Rps15a, BC029722, Vmn2r4, Fosb, Cdkn1a, Actg1, Secisbp2, Immt, Bclaf1, Akirin2, Slc39a10, Sft2d3, Hsd17b8, Ppm1a, Npm1, Tuba1b, Ttc32, Dusp1, Blvra, Dhx9, Sqstm1,
Myl12b, Ifrd1, S100a4, Hspa9, Sspn, Hexim2, Gadd45gip1, Atp5f1e, Napepld, Ppp2r3d, Ddx3x, 2310033P09Rik, Mtrnr2l7, Tafa5, Ndufb10, Cdh24, Isca1, Fn1, Pcif1, Hnrnpk, Cirbp, Aff4, Impact, Dhps, Zfp697,
Rad23a, Isy1, Chuk, Hnrnph1, Ccdc62, Nanos1, Ddx5, Cep95, Rnf225, Rps19, Zc3h6, Pip4k2b, Lgals1, Eno1, Ankfy1, Amotl2, Pmepa1, E2f3, Usp19, Tmem230, Gtf2a1, Sync, Pofut4, Bbs10, Mfap2,
Mcm6, Hnrnpa3, Per2, Rpl10, Nol7, BC005537, Tcim, Sde2, Rpsa, E4f1, Tmed10, Slc7a1, Eif3a, Abhd10, Vcp, Sp3, S100a3, Ddx39b, Ankrd1, Rpl36a, Crip1, Tnpo1, Fubp1, Dnajb4, Azin1,
Phtf1, Nupr1, Cited2, Rdh14, D8Ertd738e, Col1a1, Sik1, Selenos, Junb, Spop, Kctd9, Cdca2, S100a11, Oard1, Nfya, Ahnak, Zfp513, Srsf5, Nabp1, Lrrfip2, Hsp90ab1, Pdlim5, Zfp869, Prl2c2, Slc72a1,
Fmc1, Wbp11, Fth1, BC049715, Sco2, Naca, Tmpo, Trdmt1, Rpl6, Kat7, Cops3, Vps18, Prl2c5, Ogdh, Faap100, Tssc4, Rpl15, Nkiras1, Ccnb2, Rpl10a, Zfand5, Tnfrsf12a, Rpl8, Rmi1, Purb,
Btg1, S100a6, Ndst2, Ipo7, Hsp90aa1, Exosc6, Crip2, Rps23, Dnaja1, Notch2, Ddah2, Msh4, Creb5, Morf4l1, H1f1, Gxylt1, B3galt4, Fam111a, Eif4b, Ccn4, Spmap1, Kansl1, Gm12500, Xtbd1, Ampd2,
Ska2, Prr11, Nop2, Msh5, Pcna, Herpud1, Trmo, Sgk1, Arf2, Usp48, Tedc2, Spart, Tsc22d1, Stk17b, Scai, Pkd1, Kazald1, Tspan31, Ier2, Gcn1, Klhl24, Fgf18, Sanbr, Son, Mapk8ip3,
Man2c1, Gart, Rbm3, Nolc1, Letm2, Eif1, Dock9, Amacr, Ubb, Synrg, Mpv17, Atxn2l, Zfp687, Tdrd3, Sap130, Tiam2, Hnrnpab, Pygo2, Zmym5, Etfbkmt, Rpl24, Nop58, Fbxo32, Thoc2l, Rpp38,
Heatr3, Tsen54, Naprt, Cpt1c, Chd9, Cd82, Caskin2, Anln, Matcap2, Trmt10a, Timp3, Puf60, Ppp4c, Mttp, Ints12, Gstcd, Usp21, Klhl21, Apc2, Eef2, C87436, Wbp4, Nt5c2, Hmga2, Elf1,
Adgre5, Wdr27, Sp4, Ptgs2, Id3, Dynlt1f, Dynlt1c, Dhrs11, Ddit4, 1600012H06Rik, Psmd11, 3110040N11Rik, Ubc, Tpt1, Tmsb4x, Rrm2b, Myof, Elf2, Sp1, Pigs, Hspa4l, Hnrnpa2b1, Cbx3, Bud13, Atp5mc2,
Agbl3, Zrsr2, Smg7, Cfap69, Cct2, Wdr83os, Wdr83, Sfxn3, Septin2, Hdlbp, Gpn2, Srsf2, Pdcd6ip, Mfsd11, Cfl1, Arl6ip1, Tubb2a, Rpl12, Rfx3, Mat2a, Lrsam1, Mthfd2, Jpt1, Cdk17, Trmt44,
Tlcd1, Setd6, Pigl, Ncor1, Hnrnpa0, Cnbp, Zfp36l2, Bltp3a, Sugct, Snx13, Sh3glb1, Rps6, Ppp3cb, Nrbf2, Mplkip, Lhx3, Cks2, Odc1, Nrap, Mterf1a, Inpp5k, Dnajc19, Ctnna3, Ncaph2, Lsm14a,
Lmf2, Hspa4, Farp2, Synj1, Pacs1, Iqgap1, Ints6, Gabarap, Stmp1, Ufsp1, Srsf10, Ptma, Foxred2, Pole4, Larp4, Tmem209, Ssmem1, Rps14, Pi4k2b, Mri1, Csrnp1, AW209491, Zfp428, Samd1, Psmd8,
Pcbp1, Ankrd10, Wdr89, Tuba1c, Rad18, Nfe2l2, Mtf1, Klf4, Fosl1, Caprin1, H3f3b, Gtf2b, Zfp143, Rpl7a, Rnf150, Med22, Mapk6, Krt42, Erf, Emsy, Cflar, Tnpo2, Tia1, Otud4, Golga1,
Eif4g2, Abcb6, Tmem116, Erp29, Cdc42, Ap1m1, Tusc1, Rplp0, Pdss2, Naa50, Haus4, Ehd1, Atp6v1a, Arhgap35, Zfp62, Ube2b, Topors, Stmn1, Tzmp1, Rnaseh2c, Pprc1, Crem, Chek1, Atat1, Sfpq,
Rpl22l1, Ppp1r12b, Lsm4, Sparc, Frmd6, Eprs1, Elk3, Trim39, Tpm4, Slc1a4, Rps20, Hint1, Ect2, Tbcd, Slc25a3, Rpl19, Nr1d2, Gtf3c6, Gpbp1l1, Cltc, Zfp367, Spata32, Sez6, Hdhd2, Dck,
Usp53, Rrp12, Nup153, Ibtk, Hnrnpm, Qng1, Unk, Ulk3, Tprkb, Spp1, Slc25a11, Rnf167, Rnf103, Rap2a, Nat8f1, Lmnb1, Kti12, Dux, Adamts14, Zfp207, Pnpla6, Nufip2, Lin7b, E2f1, Capn15,
Tubgcp6, Slc25a39, Ppp2ca, Nfil3, Lrrc74b, Fbxo4, Zzz3, Zfp622, Serbp1, Rpl27a, Mrpl53, Capns1, Bhlhe41, Nars1, Mbnl1, Anapc5, Ttc7, Slc35e2, Nid1, Midn, Hexim1, Efnb2, Dse, Drg1, Zfp219,
Rps9, Polr2a, Pdlim1, Grem1, Gapdh, Chrac1, Tiparp, Rps27a, Nit2, Igfbp7, Gtf2i, Gabpb2, Clhc1, Cdk12, Amdhd2, Akap8, Ube2g2, Nup214, Ndel1, Mettl26, Mcl1, Fam161a, Bbs2, Vamp3, Tpm3,
Gp5, Dcaf12, Dcaf11, Atf3, Zfp963, Ubxn4, Rrp36, Nfkbiz, Lclat1, Eif5, Camk2d, Arl2bp, Tlr4, Sphk2, Rpl9, Rpl18, Pold1, Pdlim4, Lias, Klf11, Ivns1abp, Ywhaq, Thumpd3, Sh3bp4, Rilp,
Ninj1, Marchf7, Dph6, Clk1, BC003965, Anxa7, Zbtb47, Tes, Nxph4, Map3k7, Ggnbp2, Ep300, Dnaja2, Cobl, Wee1, Tcte3, Mcm9, Dynlt2a2, Dynlt2a3, Fem1a, F2r, Ermard, Dpy19l4, Dph7, Dnajb2,
Csde1, Skp1, Rps26, Rfesd, Pik3c2a, Mterf1b, Fau, Eogt, St7, Snrpe, Smarca5, Slc25a17, Rps5, Praf2, Ociad1, Hspa5, Ctsk, Hapstr1, Txndc12, Trmt2a, Slc6a9, Rpl34-ps1, Rpl34, Phykpl, Pcm1,
Myh9, Dynap, Cebpb, Btf3l4, Tppp3, Timm13, Rhbdd3, Rmp64, Fam193a, Ewsr1, Ccdc85b, Asxl2, Usp34, Trmt112, Prdx5, Myg1, Map2k1, Hivep2, G3bp1, Flna, Calu, Vdac2, Sertad4, Rex1bd, Msn,
Med15, Iah1, Dnajb6, Supt16, Sra1, Rpl30, Elk4, Ehd4, Bag2, BC048403, Acot7, Uhrf1, Scand1, Rps12, Rpl23, Esyt2, Diaph1, Ddit3, Cnbd2, Aurkaip1, Ap5z1, Zfr, Utp14b, Plekhf1, Iws1,
Gzmm, Fbxo22, Ebag9, Cdc42ep3, Acsl3, Acbd5, 1810030O07Rik, Tcp1, Tbc1d5, Sema4c, Pkm, Nup58, Mrpl18, Ier5, Gpr75, Vwa7, Tmem245, Rgs12, Rdx, Mt2, Dera, Ddx55, Bpnt2, Trim16, Prr12,
Micos10, Gins4, Dis3l, Cnih4, Zbtb14, Tm9sf3, Sac3d1, Pcmt1, Npepps, Mettl21a, Kifbp, Gm13290, Gm13289, Gm13285, Flnb, Ank, Zc2hc1c, Uspl1, Ubap2l, Maml1, Fyco1, Dusp18, Dusp10, Des, Akap8l,
Acyp1, Ltap1, 4921536K21Rik, 1700056E22Rik, Zfp639, Zcwpw1, Tasp1, Sec24d, Orai2, Nqo1, Mepce, Mea1, LOC114841036, Klhdc3, Jade1, Fkbp2, Brd2, Vcpkmt, Trap1, Smarcd3, Rbm4b, Qrich1, Ptges3, Plec, Mrpl12,
Gclc, Cxcr4, Mnmip1, Septin7, Prdx6, Pcyt2, Slc33a2, Lactb2, Itgb1, Cyrib, Bola1, Tor1a, Rpl23a, Rnf19b, Ppp1r35, Nr1d1, Ndfip1, Mios, Mbtps2, H2az1, Gatb, Cpsf6, Atp1a1, Wdr43, Ube2g1,
Speer4f2, Scaf1, Rsrp1, Rras, Rpl32, Prrc2c, Oser1, Mbnl2, Lrrc20, Jmjd8, Gar1, Dgcr8, Cmtm3, Canx, Zfp113, Zdhhc8, Saraf, Luc7l2, Trio, Pdf, Nmd3, Mnd1, Mars1, Lamtor5, Gga1,
Fam53c, Xbp1, Smim10l1, Rps24, Rpl13, Pde12, Pdcd2, Ist1, Cnot6l, B230219D22Rik, Arl6ip5, Zcchc7, Vcl, Fabp5, Ercc6l2, Zfp280d, Skil, Rpl5, Rpl35a, Iqcg, Ermardl2, Zfp36, Wls, Tuba1a, Rps4x
